phosphatidylinositol-3,4-bisphosphate 3-phosphatase activity
Canis lupus familiaris, Gene Ontology annotations

Catalysis of the reaction: 1-phosphatidyl-1D-myo-inositol 3,4-bisphosphate + H2O = 1-phosphatidyl-1D-myo-inositol 4-phosphate + phosphate.

Identifier: GO:0051800
Parent terms: is a phosphatidylinositol-3,4-bisphosphate phosphatase activity
Aspect: molecular function
Evidence codes: IEA electronic annotation; ISS sequence or structural similarity

Genes annotated directly (1):
- PTEN (phosphatase and tensin homolog): enables, IEA; ISS
